Organism: Homo sapiens
Source: Gene Ontology annotations
Aspect: biological process
Evidence codes: IEA electronic annotation; ISS sequence or structural similarity

Genes annotated directly (6):
- CD160 (CD160 molecule): involved in, IEA
- FFAR2 (free fatty acid receptor 2): involved in, ISS; IEA
- FFAR3 (free fatty acid receptor 3): involved in, ISS
- IFNL2 (interferon lambda 2): involved in, ISS (occurs in intestinal epithelium)
- IFNLR1 (interferon lambda receptor 1): involved in, ISS (occurs in intestinal epithelium); IEA
- OTUD7B (OTU deubiquitinase 7B): involved in, ISS; IEA

Further genes annotated to more specific terms (38):
- H2BC10 (H2B clustered histone 10)
- H2BC21 (H2B clustered histone 21)
- DEFB1 (defensin beta 1)
- H2BC12L (H2B clustered histone 12 like)
- DEFA3 (defensin alpha 3)
- APOA4 (apolipoprotein A4)
- CLDN2 (claudin 2)
- RAB17 (RAB17, member RAS oncogene family)
- H2BC13 (H2B clustered histone 13)
- GP2 (glycoprotein 2)
- H2BC20P (H2B clustered histone 20, pseudogene)
- H2BC19P (H2B clustered histone 19, pseudogene)
- NOS2 (nitric oxide synthase 2)
- CAMP (cathelicidin antimicrobial peptide)
- RNASE2 (ribonuclease A family member 2)
- DEFA1 (defensin alpha 1)
- H2BC15 (H2B clustered histone 15)
- BPIFB1 (BPI fold containing family B member 1)
- H2BC12 (H2B clustered histone 12)
- PRDM16 (PR/SET domain 16)
- H2BC9 (H2B clustered histone 9)
- FAU (FAU ubiquitin like and ribosomal protein S30 fusion)
- LTF (lactotransferrin)
- H2BC5 (H2B clustered histone 5)
- H2BC17 (H2B clustered histone 17)
- ZBTB16 (zinc finger and BTB domain containing 16)
- PLA2G1B (phospholipase A2 group IB)
- H2BC11 (H2B clustered histone 11)
- H2BC14 (H2B clustered histone 14)
- RPL39 (ribosomal protein L39)
- H2BC26 (H2B clustered histone 26)
- H2BC3 (H2B clustered histone 3)
- ZBTB46 (zinc finger and BTB domain containing 46)
- RNASE3 (ribonuclease A family member 3)
- PIGR (polymeric immunoglobulin receptor)
- SFTPD (surfactant protein D)
- H2BC18 (H2B clustered histone 18)
- RORC (RAR related orphan receptor C)

GO term: mucosal immune response
An immune response taking place in mucosal tissues, including those of the intestinal tract, nasal and upper respiratory tract, and genital tract.
Identifier: GO:0002385
Parent terms: is a organ or tissue specific immune response
Child terms with annotated genes: innate immune response in mucosa (31); antigen sampling in mucosal-associated lymphoid tissue (1); immunoglobulin transcytosis in epithelial cells mediated by polymeric immunoglobulin receptor (2); mucosal tolerance induction (4)
